tumor necrosis factor binding
Canis lupus familiaris, Gene Ontology annotations

Binding to tumor necrosis factor, a proinflammatory cytokine produced by monocytes and macrophages.

Identifier: GO:0043120
Parent terms: is a cytokine binding
Aspect: molecular function
Evidence codes: IBA biological aspect of ancestor; IEA electronic annotation

Genes annotated directly (2):
- TNFRSF1A (TNF receptor superfamily member 1A): enables, IBA; IEA
- TNFRSF1B (TNF receptor superfamily member 1B): enables, IBA; IEA

Genes annotated directly: enables, IEA (4):
- TMC8 (transmembrane channel like 8)
- TRAF2 (TNF receptor associated factor 2)
- A2M (alpha-2-macroglobulin)
- MMP8 (matrix metallopeptidase 8)
